# App

Organism: Mus musculus
Source: miEAA, miRTarBase mature

microRNAs (8):
- mmu-miR-106a-5p
- mmu-miR-135a-5p
- mmu-miR-15a-5p
- mmu-miR-16-5p
- mmu-miR-17-5p
- mmu-miR-200b-3p
- mmu-miR-20a-5p
- mmu-miR-541-5p
